Multiple benign melanocytic nevi_Epidermis_GSE3189
Homo sapiens, Harmonizome dataset GEO Signatures of Differentially Expressed Genes for Diseases

Study: GSE3189
Link: http://www.ncbi.nlm.nih.gov/geo/query/acc.cgi?acc=GSE3189
Set type: disease perturbation
Association: gene-disease associations by differential expression of gene following disease perturbation
Measurement: gene expression by microarray

Increased expression (300):
PABPC1, TTC3, SCNM1, NCAPD2, SLC25A36, LSM12, RAD1, RBM25, ZNF148, PRPF40A, PPP2R5E, PSMD1, USP10, GSTM4, WDR70, GPNMB, MRPL3, SUMO4, VTI1B, EWSR1, POP5, TNRC6B, CSNK2A1, MOSPD2, TOP1,
SSB, ATP6V1D, HTATSF1, EIF5, CLP1, SMYD2, GALNT11, ARPC2, MPHOSPH10, ZNF665, PWP1, YWHAB, GOLIM4, SYNCRIP, PSMA1, ESF1, TMCC1, VAPB, SART3, MRPS33, YY1, SMC4, SRP72, ZNF654, ZC3H11A,
RBBP6, MTCH2, AGER, BPTF, TOR3A, SGSM3, MBD4, TUBB2A, ALAD, WASHC2A, JPT1, RC3H2, AKAP11, BCLAF1, MAVS, BUB3, TAC3, CHFR, PDE6G, FICD, GNL3, NCBP2, TXN2, TRA2A, SPEN,
EIF2B1, RALA, GNAT1, FABP6, SEC63, TBL1X, THOC2, RIN3, TRAPPC8, MFHAS1, PSMD6, RANGRF, CCDC15, VRK2, NBN, H4C3, ELP4, DTX2P1-UPK3BP1-PMS2P11, YWHAZ, OSBP2, RBBP7, MACROH2A1, PIK3CD, WDR77, PBX2,
PMS2P3, NDUFS1, EBP, CNOT7, FXR1, ELOA, TPP2, HSP90B1, KIF5B, SFPQ, NAE1, MAP4K4, FNTA, NASP, PNMA2, STAG2, GOLGA2, XPC, CHD4, NIPBL, CEPT1, CASP4, GPATCH8, USP4, PPP1R2,
EIF5B, TUBB4B, UBL4A, ATXN1, GCLC, HYI, NAA15, RAB3GAP1, MOS, DEDD, ZNF281, GTF3C2, PSMA7, RNF24, ACTR8, FH, SRSF1, MTPAP, GRB2, MARK3, COL11A2, STRA6, SMYD3, EXOSC8, SEPTIN2,
WASHC2C, AP3D1, KPNA3, POLR1C, SLC5A5, PRPF31, RANBP2, HMGB1, TSPAN31, IKBKB, UBE2A, ZC3H14, PABPC3, KLHL18, SRPK2, GNPAT, RABGGTA, TXNDC9, RPP30, SNAI2, GPR31, UFD1, GLP1R, KCTD2, DNAJC4,
SNTA1, HDDC2, PRPF4, TIPRL, SYNGR1, SPTLC2, HPS5, BRD2, PA2G4, THAP11, KMT5B, TNKS2, FBXL18, UGCG, NFATC1, TXN, RNF13, KPNA4, PDHB, PSKH1, LSM8, ADAMTS12, SLC22A7, NR1H2, PITRM1,
MLLT11, ATP6V1G1, RTRAF, MAP3K7, BTRC, CCNA2, CCDC86, PTMA, CFLAR, BCAS3, LYRM4, ATP5MJ, SNX2, CFAP298, G3BP1, PPIG, XKR8, CETN2, EIF3A, TNFAIP1, ITGB1BP1, SIAH1, API5, SCAMP1, ARHGEF16,
LRTM1, RGS12, SKI, PRDM12, ZNF91, LARS1, NAT1, APIP, ZBTB43, RBFOX2, MAT2A, PFDN4, TUBA1C, ASAH1, C11orf68, MREG, EXTL3, SIRAL2, ATP6V1A, GRSF1, TRIM38, EIF4G1, CYP17A1, KRIT1, ZNF266,
TAGLN3, VDAC3, INSRR, RPL22, SUMO2, UBC, APOM, CDK19, HADHA, NUCKS1, CAMP, CKLF, SUPT7L, BRD3OS, NCOR1, SLC35C1, LGI2, LBX1, YIPF5, CDK11A, DNAJB5, ITIH1, ZNF264, ARFGEF1, WDR41,
TRMT61A, HSPA4, MED9, RPN1, CDK5RAP1, SF3B1, TMEM39B, KCNQ3, LILRA5, MTIF2, UBN1, DDX27, RAB40C, GLI3, NONO, ALPG, RARS1, PTCD3, TFDP2, E2F6, CZIB, TARBP2, TAS2R3, ATIC, E2F3

Decreased expression (300):
EEF1A1, TYW1, MTCH1, GALNT7, SPDEF, ARHGEF7, TRIM26, INPP5A, MIOS, TRIM44, UNC13B, GNE, RNF10, STIM1, SINHCAF, CASC3, SPTAN1, MYO16, MAEA, UST, RPS15, CEACAM6, EIF1, OS9, INTS12,
NF1, CS, PSMC1, GTPBP6, PMF1, GRIA2, PRR4, ACTA2, EEIG1, DDX10, KLF2, MRPS35, CPNE6, HECW1, SLC12A2, LINC00312, SEC16A, USP25, MLH1, HDGF, SNRK, LRRC47, PEPD, UBE2E1, PRR15L,
TRIM24, CLDN10, ARFIP2, CFTR, SNX6, MYL6, NDUFA9, SCGB2A1, FAM114A1, NEUROD2, NTSR2, CCDC28A, ASMTL-AS1, ALKBH1, RAE1, MAPK1IP1L, ATP9B, ATG5, GAK, HAPSTR1, DDX18, FEZ2, LIMS2, SEC14L1, JTB,
GLYAT, RAPGEF3, FLJ22184, RBMX2, MUL1, RPS10, HAPLN1, TSHB, RAC1, MYO5C, POLR2B, METAP1, SRR, GPR12, EDAR, FAM193A, TAL1, TPK1, BICC1, MTREX, KDELR2, SNW1, KCNK5, GH1, WFS1,
PRORP, RNF38, YTHDF1, LAMC1, OTUD3, RAF1, STK38, BRAF, FASTKD5, CYB5R3, NOS1AP, HOXB5, WASF2, MOB4, UIMC1, RPS27, EEF1D, DDIT3, PODXL, AQP5, EEF1G, PTH1R, SOX5P1, NOL9, WBP2,
AGFG2, AAMP, CADM3, NEK1, PCNX2, DHDDS, OXSR1, COL4A3, GRIN2B, UBA52, ITIH4, RBPJ, ANXA7, S100PBP, RHOB, HSD17B6, RLF, EFR3A, ADGRL1, RPS16, FERRY3, TFCP2L1, FMO5, GBF1, CA1,
RUNX1, AIMP2, NPR1, EMG1, HELZ, HCCS, UBE4A, TSC22D1, ADGRG3, BLCAP, MDN1, GML, ROCK2, ELAPOR1, CNOT1, TSEN34, NR2F2, R3HDM2, PSMD9, ARHGAP29, USP22, KIF1A, CSRNP1, CYP21A2, SARS1,
MTFR1, ASL, NR4A2, GARRE1, FOXK2, HOXD3, ARCN1, AOX1, MFAP3, TNFRSF8, KCNMB1, DCP1A, MAGI1, TSLIG3A, AKAP8, ZNF764, VAMP5, PHF7, APPBP2, COX5AP1, LOC100131510, SHANK2, SGCA, AP2A2, CFL1,
CEACAM5, RCN1, RAB26, RPLP0, GMDS, USP24, TRIM13, TJP3, STOM, KCNAB1, IQCB1, RNPS1, ALG5, TCF7L1, KIAA0586, GOLGB1, SCN11A, TACC1, BCKDHA, METTL13, ZNF263, TRIM10, AUTS2, SETX, PPM1D,
DDX54, RBP4, PPP6R3, HSDL2, LDHA, IL17RB, INTS15, ARID4B, SYNRG, MID1IP1, PTGES, SERP1, QRICH1, KYAT1, ICA1, CD34, SERPINB6, CLASP1, PNPLA2, KIF13B, ACTG2, JCAD, CEL, BEX1, CTSE,
GORASP1, PPP2R2A, BRAP, RAD9A, NAGPA, CPA2, ASXL2, OGG1, PPME1, FBXO42, MAPK8IP1, CHMP1A, DDAH2, GMPPA, UVRAG, JAK1, NFE2L1, TCF7L2, DPAGT1, UQCRFS1, ITPR2, SNTB2, EN1, SMG6, LMAN2L,
INTS11, RAP1B, NSF, POLR2H, PAK4, ATP5F1B, PCID2, COASY, MXRA7, NAAA, FBXO34, SLC12A6, TGFBR3, IST1, ATXN3, MATN4, MZT2B, MKRN1, TPCN1, USPL1, PDGFB, HOXC10, GPN1, FKBP4, TRMT61B
